regulation of neurotransmitter receptor transport, endosome to postsynaptic membrane
Homo sapiens, SynGO expert annotations, shown on human orthologs

Identifier: GO:0099152
Parent terms: under neurotransmitter receptor transport, endosome to postsynaptic membrane

Genes annotated directly (2):
- ARHGAP44 (Rho GTPase activating protein 44): (Cultured neurons, Over-expression, Confocal) PMID 23739967
- GRIPAP1 (GRIP1 associated protein 1): (Intact tissue, Cultured neurons, Genetic transformation, RNAi / shRNA, Over-expression, Antibody, Confocal, Whole-cell patch clamp, Field recordings, Western blot, Biochemical fractionation) PMID 28285821; (Cultured neurons, RNAi / shRNA, Confocal) PMID 20098723
